Phenotype: Recurrent tonsillitis
Species: Homo sapiens
Database: Human Phenotype Ontology gene annotations
Description: Inflammation of the tonsils that has occurred repeatedly. The definition of recurrent may vary somewhat, but the criteria used recently as a measure of severity were five or more episodes of true tonsillitis per year, symptoms recurring for at least a year, and episodes that are disabling and that prevent normal functioning. In some cases recurrent tonsillitis may be related to immunosusceptibility. Evidence exists for a genetic predisposition for recurrent tonsillitis.
Identifier: HP:0011110
Synonyms: Recurrent inflammation of tonsils
Parent terms: is a Recurrent infections; is a Abnormality of the tonsils

Genes with this phenotype in their diseases (17):
- SCNN1A (sodium channel epithelial 1 subunit alpha): Generalized pseudohypoaldosteronism type 1 (ORPHA:171876, occasional)
- CYBC1 (cytochrome b-245 chaperone 1): granulomatous disease, chronic, autosomal recessive, 5 (OMIM:618935, 1/1)
- ELANE (elastase, neutrophil expressed): Cyclic neutropenia (ORPHA:2686, frequent)
- SCNN1B (sodium channel epithelial 1 subunit beta): Generalized pseudohypoaldosteronism type 1 (ORPHA:171876, occasional)
- HIVEP2 (HIVEP zinc finger 2): intellectual developmental disorder, autosomal dominant 43 (OMIM:616977, 1/1)
- TBK1 (TANK binding kinase 1): autoinflammation with arthritis and vasculitis (OMIM:620880, 2/4)
- SEC61A1 (SEC61 translocon subunit alpha 1): severe congenital neutropenia 11 (OMIM:620674, 1/1); immunodeficiency, common variable, 15 (OMIM:620670, 1/11)
- RIPK1 (receptor interacting serine/threonine kinase 1): autoinflammation with episodic fever and lymphadenopathy (OMIM:618852, 3/7)
- MYO5A (myosin VA): Griscelli syndrome type 1 (OMIM:214450, 1/2)
- TOP2B (DNA topoisomerase II beta): B-cell immunodeficiency, distal limb anomalies, and urogenital malformations (OMIM:609296, 1/1)
- IGHG2 (immunoglobulin heavy constant gamma 2 (G2m marker)): Recurrent infections associated with rare immunoglobulin isotypes deficiency (ORPHA:183675, occasional)
- SCNN1G (sodium channel epithelial 1 subunit gamma): Generalized pseudohypoaldosteronism type 1 (ORPHA:171876, occasional)
- C3 (complement C3): complement component 3 deficiency (OMIM:613779, 1/1)
- MPEG1 (macrophage expressed 1): immunodeficiency 77 (OMIM:619223, 1/1)
- BLM (BLM RecQ like helicase): Bloom syndrome (ORPHA:125, occasional)
- IGKC (immunoglobulin kappa constant): Recurrent infections associated with rare immunoglobulin isotypes deficiency (ORPHA:183675, occasional)
- PIK3CD (phosphatidylinositol-4,5-bisphosphate 3-kinase catalytic subunit delta): Activated PI3K-delta syndrome 1 (ORPHA:693661, occasional)
